ubiquitin-like protein transferase activity
Canis lupus familiaris, Gene Ontology annotations

Catalysis of the transfer of a ubiquitin-like from one protein to another via the reaction X-ULP + Y = Y-ULP + X, where both X-ULP and Y-ULP are covalent linkages. ULP represents a ubiquitin-like protein.

Identifier: GO:0019787
Synonyms: small conjugating protein transferase activity
Parent terms: is a aminoacyltransferase activity; is a catalytic activity, acting on a protein
Child terms with annotated genes: ubiquitin-protein transferase activity (399); Atg12 transferase activity (2); NEDD8 transferase activity (7); SUMO transferase activity (18); ISG15 transferase activity (5); ubiquitin-like protein conjugating enzyme activity (55); ubiquitin-like protein ligase activity (330); UFM1 transferase activity (2)
Aspect: molecular function
Further genes annotated only to more specific terms: 415
Evidence codes: IEA electronic annotation

Genes annotated directly: enables, IEA (7):
- A0A8I3N4L9
- ATG10 (autophagy related 10)
- ATG3 (autophagy related 3)
- LOC102155658 (ubiquitin-conjugating enzyme E2 L3-like)
- RNF14 (ring finger protein 14)
- UBE2L3 (ubiquitin conjugating enzyme E2 L3)
- UBE2L6 (ubiquitin conjugating enzyme E2 L6)
